# testosterone 16-beta-hydroxylase activity

Organism: Homo sapiens
Source: Gene Ontology annotations
Aspect: molecular function
Evidence codes: EXP inferred from experiment; IDA direct assay; IEA electronic annotation

Catalysis of the reaction: O2 + reduced [NADPH--hemoprotein reductase] + testosterone = 16beta,17beta-dihydroxyandrost-4-en-3-one + H+ + H2O + oxidized [NADPH--hemoprotein reductase].

Genes annotated directly (2):
- CYP2B6 (cytochrome P450 family 2 subfamily B member 6): enables, IDA PMID:21289075; IEA
- CYP46A1 (cytochrome P450 family 46 subfamily A member 1): enables, EXP PMID:14640697; IEA

Identifier: GO:0062184
Parent terms: is a steroid hydroxylase activity
